GO term: myoblast fusion
Species: Gallus gallus
Database: Gene Ontology annotations
Description: A process in which non-proliferating myoblasts fuse to existing fibers or to myotubes to form new fibers. A myoblast is a mononucleate cell type that, by fusion with other myoblasts, gives rise to the myotubes that eventually develop into skeletal muscle fibers.
Identifier: GO:0007520
Parent terms: is a syncytium formation by cell-cell fusion; part of myotube differentiation
Child terms with annotated genes: myoblast fusion involved in skeletal muscle regeneration (2)
Aspect: biological process
Evidence codes: IBA biological aspect of ancestor; IDA direct assay; IEA electronic annotation; IMP mutant phenotype

Genes annotated directly (5):
- DOCK2 (dedicator of cytokinesis 2): involved in, IBA
- DOCK2B (dedicator of cytokinesis protein 2B): involved in, IBA
- DOCK5 (dedicator of cytokinesis 5): involved in, IBA
- ITGB1 (integrin subunit beta 1): involved in, IMP PMID:34427057
- NTN3 (netrin 1): acts upstream of or within, IDA PMID:15520228

Genes annotated directly: involved in, IEA (4):
- ADAMTS15 (ADAM metallopeptidase with thrombospondin type 1 motif, 15)
- ADAMTS5 (ADAM metallopeptidase with thrombospondin type 1 motif 5)
- ADGRB3 (adhesion G protein-coupled receptor B3)
- TMEM8C (transmembrane protein 8C)

Further genes annotated to more specific terms (2):
CD81 CD9
